Organism: Mus musculus
Source: miEAA, miRTarBase mature

microRNAs (9):
mmu-miR-3087-3p, mmu-miR-199a-5p, mmu-miR-5124a, mmu-miR-1199-5p, mmu-miR-129-1-3p, mmu-miR-3064-5p, mmu-miR-3085-3p, mmu-miR-129-2-3p, mmu-miR-342-3p

microRNA set: Pus7
